tubulin-tyrosine ligase activity
Schizosaccharomyces pombe, Gene Ontology annotations

Catalysis of the reaction: ATP + detyrosinated alpha-tubulin + L-tyrosine = alpha-tubulin + ADP + phosphate.

Identifier: GO:0004835
Synonyms: tubulinyl-tyrosine ligase activity
Parent terms: is a acid-amino acid ligase activity; is a catalytic activity, acting on a protein
Aspect: molecular function
Evidence codes: IEA electronic annotation

Genes annotated directly (1):
- pby1 (tubulin-tyrosine ligase): enables, IEA
